actin filament
Drosophila melanogaster, Gene Ontology annotations

A filamentous structure formed of a two-stranded helical polymer of the protein actin and associated proteins. Actin filaments are a major component of the contractile apparatus of skeletal muscle and the microfilaments of the cytoskeleton of eukaryotic cells. The filaments, comprising polymerized globular actin molecules, appear as flexible structures with a diameter of 5-9 nm. They are organized into a variety of linear bundles, two-dimensional networks, and three dimensional gels. In the cytoskeleton they are most highly concentrated in the cortex of the cell just beneath the plasma membrane.

Identifier: GO:0005884
Synonyms: microfilament
Parent terms: is a polymeric cytoskeletal fiber; part of actin cytoskeleton
Child terms with annotated genes: filamentous actin (5); actomyosin contractile ring actin filament (2)
Aspect: cellular component
Evidence codes: IBA biological aspect of ancestor; IDA direct assay; IEA electronic annotation; ISS sequence or structural similarity; NAS non-traceable author statement

Genes annotated directly (16):
- Pak (p21-activated kinase): colocalizes with, IDA PMID:8628256
- Cortactin (cortactin): colocalizes with, IBA
- Moe (Moesin): colocalizes with, IDA PMID:19592131
- CG6891 (uncharacterized protein): colocalizes with, IBA
- qua (quail): colocalizes with, IDA PMID:8044841
- dia (diaphanous): colocalizes with, IDA PMID:19279137
- Gel (Gelsolin): located in, IDA PMID:8175883
- hts (hu li tai shao): colocalizes with, IDA PMID:24091012
- bnk (bottleneck): located in, NAS PMID:11700298; IDA PMID:8402919
- Apc2 (Adenomatous polyposis coli 2): colocalizes with, IDA PMID:19279137
- pod1 (pod1 coronin): colocalizes with, IDA PMID:12948445
- Arp2 (Actin-related protein 2): located in, ISS PMID:8064864
- cher (cheerio): colocalizes with, IDA PMID:24091012
- Abp1 (Actin binding protein 1): colocalizes with, IDA PMID:22467854; IBA
- capu (cappuccino): located in, IEA
- Msp300 (Muscle-specific protein 300 kDa): colocalizes with, IDA PMID:24091012

Genes annotated directly: is active in, IBA (5):
Fim, twf, Tm1, Tm2, coro

Further genes annotated to more specific terms (7):
CG42319, Graf, spdi, sqh, Zasp52, Zasp66, Zasp67
